Organism: Xenopus tropicalis
Source: Gene Ontology annotations
Aspect: biological process
Evidence codes: ISS sequence or structural similarity

Genes annotated directly (1):
- dcun1d3: acts upstream of or within, ISS

GO term: negative regulation of protein neddylation
Any process that stops, prevents or reduces the frequency, rate or extent of protein neddylation.
Identifier: GO:2000435
Synonyms: negative regulation of RUB1-protein conjugation
Parent terms: is a negative regulation of protein modification by small protein conjugation or removal; is a regulation of protein neddylation
Regulates: negatively regulates protein neddylation
